Spinning MP:0001411
Mus musculus, Enrichr library MGI Mammalian Phenotype Level 4 2024

Set type: genes associated with a phenotype
Resource: http://www.informatics.jax.org/

Genes (9):
Bdnf, Celsr1, Col2a1, Kcnq1, Myo7a, Sele, Selp, Slc12a2, Usp18
